hypomyelinating leukodystrophy 13
Drosophila melanogaster, Alliance of Genome Resources disease annotations

A hypomyelinating leukodystrophy characterized by autosomal recessive inheritance of infantile onset of delayed psychomotor development, axial hypotonia, and spasticity associated with delayed myelination and periventricular white matter abnormalities that has material basis in homozygous mutation in the C11ORF73 gene on chromosome 11q14.

Identifier: DOID:0060795
Synonyms: HIKESHI-RELATED CONDITION; HLD13
Parent terms: is a autosomal recessive disease; is a hypomyelinating leukodystrophy
Evidence codes: IEA electronic annotation

Associated genes (1):
- CG13926 (uncharacterized protein): implicated via orthology, IEA based on HIKESHI (Hsa)
